Goblet cell, Trachea
Mus musculus, CellMarker 2.0

Cell Ontology: CL:0000160
Papers: SCRINSHOT enables spatial mapping of cell states in tissue sections with single-cell resolution. PLoS biology 2020 (PMID 33216742)
Tissue: Trachea
Condition: normal

Marker genes (8):
- Lipf (lipase F, gastric type): experiment (PMID 33216742)
- Tff2 (trefoil factor 2 (spasmolytic protein 1)): experiment (PMID 33216742)
- Pax9 (paired box 9): experiment (PMID 33216742)
- Dcpp3 (demilune cell and parotid protein 3): experiment (PMID 33216742)
- Gp2 (glycoprotein 2 zymogen granule membrane): experiment (PMID 33216742)
- Foxq1 (forkhead box Q1): experiment (PMID 33216742)
- Dcpp1 (demilune cell and parotid protein 1): experiment (PMID 33216742)
- Spdef (SAM pointed domain containing ets transcription factor): experiment (PMID 33216742)
